# GOBP_CELLULAR_RESPONSE_TO_ACIDIC_PH

Organism: Mus musculus
Source: MSigDB 2026.2.Mm, GO biological process

cellular response to acidic pH

Members (21):
Scnn1b, Gnas, Kcnk9, Pkd1l3, Rab11b, Gnaq, Kcnk3, Gpr68, Kcnk1, Gpr4, Pkd2l1, Gpr65, Slc9a1, Scnn1a, Rab11fip5, Trpv1, Asic2, Kcnk4, Scnn1g, Kcne1, Chp1

Exact source: GO:0071468
